# PMC7780017-CAS-112-133-s006.xlsx-Up-Gene Name

Organism: Homo sapiens
Source: Enrichr library Rummagene signatures
Set type: gene sets mined from supplementary tables of open-access papers
Resource: https://rummagene.com/

Labelled up (195):
HSPH1, NHP2, PURB, NOC2L, ADGRG3, HSPE1, NUP98, MED12, DNAJB11, FGG, EPHX1, NUP210, ARRB1, ATP5F1D, STIM1, TUBA1A, NRM, RASSF2, RTF2, BECN1, PRPF38A, RPS13, SULT1A1, VWF, ARRB2,
UGGT1, GOLPH3L, LIG3, CYB5R3, HYOU1, MARK2, WDR18, NCKAP1L, NIPSNAP3A, GPD2, NOP56, MAP1B, PADI4, ITGA2B, MTX1, EPPK1, AGPAT5, MSH6, DHX38, RPLP1, TMEM43, SF3A3, SULT1A4, MGST1, CD36,
TMX1, DNAJA2, SRSF9, CHD1L, TMX2, HBA2, CNPY3, NIPSNAP3B, AGPS, CDC50A, EIF4A3, RPN2, S100A8, HSPD1, RHEB, SULT1A2, NUP160, SPTA1, NUCKS1, APOC3, BSG, TF, HADHB, MAPRE2, ITGB3,
PYHIN1, CANX, ETHE1, TRIM56, FXR1, NUP37, NPM1, EHD4, DNAJB1, SQSTM1, NDUFV2, COASY, YWHAH, FGA, NDUFA5, DLAT, DNAJC3, ALDH3A2, NUP155, LETM1, DDOST, BRI3BP, AKT3, CTSG, CERT1,
DDX18, HNRNPH2, EXOSC1, RPL28, CYBB, GID8, EXOC7, EMSY, RAE1, SHMT2, AHSP, RABEP2, CEBPE, RNF20, GTF3C4, KIAA0513, RPL35A, BAZ1B, SMYD3, SULT1A3, SEC62, MCCC2, GUSB, ITPR2, EIF4E,
HSPB1, PPA2, EIF4G2, IDH3A, HBA1, NFE2, PCYOX1, EIF4A1, TXNIP, DTYMK, PUM1, EPX, TOP2B, CHP1, DARS2, MNDA, PHB1, NIF3L1, SPTB, ETFA, RASGRP2, GRPEL1, SMPD4, SMG8, TMED2,
PIWIL2, COPG1, PCSK1, RPL18, HBE1, ALOX5, DNAJB8, CAMP, FGB, MANF, ERP44, COPG2, FN1, SEC61A1, SH3GLB2, TMPO, SLC4A1, STOM, LEMD3, ECHS1, CS, FERMT3, NSDHL, SUN2, MAP2K3,
HBD, ACSL1, PRDX3, RBM39, ARL11, ME2, DPM3, SVIL, SEC63, GRID2, PIK3CD, GNAI2, UHRF1, NDUFB9, HBB, CRISP3, DLST, TARDBP, NCLN, ARL2

Study: PMC7780017
